Phenotype: decreased trabecular bone mass
Species: Rattus norvegicus
Database: Rat Genome Database, Mammalian Phenotype annotations
Description: reduced total amount of trabecular bone tissue contained in the skeleton
Identifier: MP:0010873
Synonyms: decreased cancellous bone mass; decreased spongy bone mass; decreased spongy spongiosa mass; decreased spongy substance mass; decreased substantia trabecularis mass
Parent terms: is a decreased bone mass; is a abnormal trabecular bone mass

Genes whose perturbation gives this phenotype (1):
- Lrp5 (LDL receptor related protein 5): PMID:32833527
